microRNA set: RP4-597J3.1
Species: Homo sapiens
Database: miEAA, NPInter mature

microRNAs (2):
- hsa-miR-876-5p
- hsa-miR-33a-3p
